# signal complex assembly

Organism: Arabidopsis thaliana
Source: Gene Ontology annotations
Aspect: biological process
Evidence codes: IDA direct assay

The aggregation, arrangement and bonding together of a set of components to form a complex capable of relaying a signal within a cell.

Genes annotated directly (1):
- CLV1 (Leucine-rich receptor-like protein kinase family protein): acts upstream of or within, IDA PMID:10072399

Identifier: GO:0007172
Synonyms: signal complex formation
Parent terms: is a regulation of signal transduction; is a protein-containing complex assembly
